microRNA set: 24367020
Species: Arabidopsis thaliana
Database: miEAA, miRBase Pubmed precursor

microRNAs (1):
- ath-MIR826b
